Organism: Mus musculus
Source: Mouse Genome Informatics, Mammalian Phenotype annotations of single-gene genotypes

Genes whose perturbation gives this phenotype (2):
- Dnajc11 (DnaJ heat shock protein family (Hsp40) member C11): Dnajc11<spc>/Dnajc11<spc> PMID:25111180
- Pip (prolactin induced protein): Pip<tm1Myal>/Pip<tm1Myal> PMID:20052012

Further genes annotated to more specific terms (1):
- Sgpl1 (sphingosine phosphate lyase 1)

Phenotype: enlarged thymus medulla
increased size of the inner area of thymus lobules
Identifier: MP:0013590
Synonyms: increased thymic medulla area; increased thymic medulla size; increased thymus medulla area; increased thymus medulla size
Parent terms: is a abnormal thymus medulla morphology
Child terms with annotated genes: thymus medulla hyperplasia (1)
